# female reproductive gland

Organism: Homo sapiens
Source: Harmonizome dataset TISSUES Experimental Tissue Protein Expression Evidence Scores
Set type: tissue
Association: protein-tissue associations by integrating evidence from experimental studies
Measurement: association by data aggregation

Genes (1646):
CIBAR1, DDI1, EEF1A1, GOLGB1, NRIP1, VPS26C, HSPG2, FLNA, APOB, PRPF8, TXNL4A, EIF3A, GCN1, FLNB, FLNC, ITIH1, VCL, UTRN, NKTR, GCC1, GPI, KTN1, NHERF4, NCF1, PAICS,
NFE2L1, RNF17, AHNAK, CLTC, AHNAK2, FBL, ERGIC3, CALM3, CALM1, DMRTB1, LPCAT3, TAGLN, SEC61A1, NPC2, DAG1, GGA1, DENND2B, STS, RPL12, IFT88, MTCH1, DRC7, SMPD4, ENO1, ODC1,
PLA2G6, GHITM, MAP1B, MAP1S, PCNA, PCNP, ILF3, ILF2, SAFB, G3BP1, DYNC1I2, MGA, SAMD4A, CDC42EP4, TIMP1, NUCKS1, XRCC6, ELAC2, FTL, KLHDC2, KLHDC3, HLA-B, MMS19, ZNF410, ACTN1,
GDI2, GDI1, PDXK, IQCN, KLHL10, AZIN1, ADIPOR1, KCTD19, TUBA1C, TUBA1B, TUBA1A, POMT1, NPLOC4, CALR, CALU, DHX29, NUP62, DCC, PPP6C, INTS11, RFPL4A, CD24, LSM4, ISYNA1, SMARCC1,
YBX1, YBX3, YBX2, NCOA4, UBA52, HNRNPA3, HNRNPA1, HSPD1, TPI1, CTSA, CTSB, UBA1, GLUL, GNS, NT5C1B, RPGRIP1, NACA, USP10, USP11, SUPT5H, FXR1, RPL7A, STRAP, KIFC3, YWHAQ,
YWHAE, PLD3, ACSBG2, RPSA2, PPIA, NAA50, RRM2, RRM1, DCTN2, DCTN1, DCTN4, ITGB1, RAN, ABCB6, SNRNP200, PRR30, IFNB1, YY1AP1, HLA-DQA1, TUG1, IGF2, TEX10, CARHSP1, TTC12, OBSL1,
COL1A2, WBP2, COL6A2, MORF4, DDX24, SHARPIN, CHKB, MAPK1IP1L, TRPC4AP, RPL37A, AP2B1, LTA4H, MROH7, VWA1, ISLR, NUP155, SERPINA4, SERPINA5, FOXRED2, BUB1, NASP, CLDND1, RIC8A, PHF8, PHF7,
RPS24, RPS25, RPS23, RPS20, CHMP1A, PREB, TMBIM6, GLG1, ODF2, TMSB4X, CDKN3, WDR6, WDR1, IRGC, CBX3, PFKP, PFKM, PFKL, SSR1, SSR2, HM13, PGK2, PGK1, OXA1L, CHURC1,
CKAP2, CKAP5, OS9, DNAAF8, HNRNPK, HNRNPC, HNRNPF, SPATA6, SPATA4, GTF3C5, CD99L2, GART, GARS1, EWSR1, SERINC1, SERINC3, PINK1, OTUB1, DCAF6, DCAF5, OAZ2, OAZ3, OAZ1, EEF1G, EEF1D,
RPL8, RPL9, RPL6, RPL4, RPL5, RPL3, SCD, RPL7, PRM1, PRM2, PDXDC1, MIEF1, IGHG1, WDR48, MKRN1, MKRN2, PBK, PCYT2, PHGDH, PTGES3, MTREX, EPRS1, NUP214, TPGS2, RNFT1,
DGCR2, MTFR1, HSPA1A, LAPTM4B, ESYT1, RB1, MAT2A, KNL1, RACK1, FTH1, TNXB, TNXA, BSCL2, PRKCSH, PSMD8, PSMD1, PSMD3, PSMD2, DKK3, TUBB, HDAC6, PI4KAP2, CTNNA1, RSL1D1, PTTG1IP,
UBE2L3, PLAT, ZC3H14, DHX9, NUP98, GRINA, NUP93, LRPAP1, CNTF, SYPL1, RFX4, APP, RFX2, IGFBP3, IGFBP7, IGFBP5, TXNIP, CLIC4, AP2A2, BRDT, BRD8, BRD2, SUPT20H, ANKLE2, SRRM2,
ARHGAP28, EFHC1, MFGE8, OGDH, DAZL, H3-3B, H3-3A, CSNK1A1, RAP1B, LDLR, MYF5, MYF6, MYOD1, TFG, LRRC41, ATP6V0A1, ATP5F1A, MATN2, LMNA, KRT8, REC8, PHC2, H2AZ1, POLDIP3, YTHDF2,
GLB1, UBE2D3, SAP130, APOE, VCF1, MBOAT7, CDCA7L, MORC2, LGALS3BP, NEK4, AURKC, ACADVL, SKAP2, MRPS27, ZHX3, HS3ST1, FBXL5, ATP5F1B, CLPB, NHERF1, KRT18, NBPF1, TM9SF4, ARIH2, CMTM2,
CMTM3, GNG2, FUS, IGHV1-69, HSF1, KPNA6, KPNA2, PPP2R1B, ZMYND12, ZMYND10, HSPB1, PBXIP1, BOLL, PEDS1, HDLBP, KARS1, PRNP, ACLY, EIF4E2, ACTR1A, CREM, TMSB10, QSOX1, TRIM28, GNPAT,
BAG6, BAG5, TMPO, NAP1L4, CANX, ABHD2, USO1, PTPA, PTGDS, PRAME, EXOSC3, SKP1, TFIP11, SUN1, MAEA, MAEL, AHCY, DDX4, DDX5, HLA-C, IPO4, IPO5, FADS1, PLOD1, RAD21,
TSN, SMG9, ATP5MF, SF1, DDX39A, ACTB, STARD10, NOP56, MMP2, SHMT2, UBAP2L, SUPT7L, JUN, WARS1, MAN2B1, DPY19L2P2, UBB, UBC, NBR1, CASC3, TMX4, DAZAP2, NUP88, PKM, LAMP2,
NONO, PARP1, EIF3C, EIF3D, EIF3G, BNIP3L, PTBP1, TICAM2, ARL6IP1, MYCBPAP, SEC31A, ANKRD7, SQLE, NDUFAF3, PRKAR1A, TKT, NDFIP1, MFN2, BTF3, AGBL5, AKAP8L, EIF3CL, UBR4, CCNY, CCNI,
UAP1, PIAS2, PIAS4, SDHA, SDHD, CAPZB, GEMIN4, EIF3I, EIF3K, EIF3L, EIF3E, DNAJB1, DNAJB6, SAE1, PPP1R3E, RBM8A, ANXA2, MEST, M6PR, PMS2, NXF1, NXF3, CDC20, BCAP31, PXN,
TARDBP, PFN1, HYOU1, EGLN2, SYMPK, NPEPPS, RAB7A, HNRNPH1, HNRNPUL1, PAIP2, DCAF12, KLHL21, EI24, PRCC, GLE1, GALNT2, COPB1, GLB1L, SNX17, NEFL, SPINT2, MMADHC, LCA5L, PLS3, SPARC,
CIRBP, TBL2, MDN1, RUSF1, PRDX6, PRDX1, ZC2HC1C, DEF8, CSNK2B, ALDH1A1, ALDH1A2, GPRC5B, POLR1B, CACUL1, ENG, SET, SUGP2, SUGP1, PITRM1, RNASE1, CCDC86, ACRBP, TOMM20, RPL31, EMC1,
BSDC1, EXOC5, CENPE, CENPT, DHX30, NDUFB4, KANSL3, RFPL3S, SPAG6, P4HB, SPAG5, GABARAP, HARBI1, RAD50, RNF38, INTS7, INTS6, TPP1, MYL6, GORASP2, SURF4, STK31, DNAAF3, CLEC16A, MAP2K2,
SCAP, PSMF1, CSNK2A1, LDHC, KDM5B, IFT122, ATP2A2, GRN, ATP1A1, ATG4B, HMG20A, MLF1, API5, VCP, TUBG1, DNAJA1, RNF138, ZFAND6, ZFAND4, CHD4, CAP1, TTC3, POLRMT, ADH5, CORO7,
BCAT1, HSP90B1, PPP1R2, CMTR1, HLA-DRB1, KRT75, DDX23, DDX20, STOML2, PTCD3, AGFG2, SLC44A2, C1S, TPX2, RNF4, CBY2, HIPK1, NAPA, LARP1, EIF1, SINHCAF, COPZ1, RUVBL2, RPS3A, DRG1,
TCP11, KIF2C, KIF2B, INSIG1, PLK1, MAGED1, MAGED2, SMC1A, NRDC, DDOST, HMGN2, HMGN1, EFTUD2, CPSF3, DBF4, NISCH, MDM2, CSNK1D, G6PD, SERPINF1, VPS26A, SREBF1, GANAB, ZWILCH, RGPD2,
RGPD1, RGPD8, ACTL7A, ETNK2, CD74, SFMBT1, SHISA5, TMEM219, TPM3, TPM1, FBXW5, CCT6A, CCT6B, KAT7, GAPDH, SLC3A2, MS4A14, FSCN3, FSCN1, VARS1, MBTPS1, EIF4G1, ADRM1, RPL38, RPL32,
ATF4, SAMM50, GFPT1, SLC2A14, RPL23A, BSG, GSG1, SARS1, FCGRT, TRA2B, TSC22D1, AMD1, IARS1, FGFR1, NDUFA5, EIF5, EIF6, NT5C2, C16orf82, CSE1L, UNC45A, FHL5, ARHGEF12, SLC39A1, PRMT2IP,
RBM6, RBM5, RBM4, RBMX, FBLN2, FBLN1, VRK3, PLEKHB2, WASF1, WASF2, YWHAZ, ADAD1, FLII, SHCBP1L, WLS, CCT8, CCT2, CCT3, CCT7, CCT4, CCT5, STAG3, WNK1, RPL27A, PGAM1,
HMGA1, MLEC, EIF5B, RPL13A, LRPPRC, FDPS, STAU1, RPLP2, RPLP0, SLC16A1, HIF1A, DDR1, DCUN1D1, HADHB, HADHA, AP1M1, TKTL1, TKTL2, PSMC4, MARCHF6, MARCHF8, LUC7L2, MATR3, ATG13, MCM7,
MCM6, MCM5, MCM4, MCM2, SQSTM1, CABS1, SLC25A44, FDXR, CRISP2, RNPS1, MFF, SERPINE2, TNNT2, PDLIM4, CAPNS1, C11orf58, SLC25A3, KPNB1, RTN3, RAB10, TMEM248, PCLAF, SEC23B, GAA, ATG9A,
EHD1, PDIA6, PDIA3, TTC21A, DDX41, CROCC, TXNDC5, PRMT5, PLIN3, TRIM36, ADO, MOV10, DDB1, FUCA1, GNL3, MTDH, CLU, LMAN2, ACTG1, SNORA29, ZNF207, IDH1, QARS, ATP11A, COQ10A,
RNH1, MRPL41, ARFGAP2, NPM1, PPP3R2, SCCPDH, IMPDH2, QRICH1, TERF2IP, MYO3A, RPL41, CUL4B, IMMT, MAPRE1, RNF216, MED24, ENAM, SEPTIN9, SEPTIN7, SEPTIN6, SEPTIN2, YARS1, RAE1, KDELR2, ST13,
NELL2, RBM14, MVP, ALB, CYB5R3, BCAR1, CD99, DNM2, TRAP1, LDHA, LDHB, CFL1, DNM1L, SERPINH1, RNF10, TMEM212, IPO13, UQCRC1, TUFM, PSMA6, NDRG1, SRSF1, SRSF3, ZNF587, ZER1,
TSSK6, SF3B3, PIGT, SWT1, PTOV1, AKAP1, AKAP3, OVGP1, CDK5RAP3, ATP6V1B2, NUCLEOLIN, GUK1, NCSTN, BCAP29, RPL36A, DNAI1, IFITM2, ARFGAP3, ARFGAP1, RTCB, RAB4B, ATP6AP1, ATP6AP2, RBBP7, RBBP4,
NARS1, NARF, PPP2R5C, CCIN, SAXO1, TMEM97, GNAI2, GNAI3, RPS13, RPS11, RPS10, RPS17, RPS16, RPS15, RPS14, RPS19, PTPRU, MAP1LC3B, EIF4A1, EIF4A2, TLE4, LRWD1, MBD1, TUBA3C, TUBA3D,
MRFAP1, IRF7, DHCR24, GUSB, VIM, AP2M1, DAP, GAPDHS, BBS1, COL1A1, VPS35L, ARF3, ARF1, ARF4, RAB11FIP5, RAB11FIP4, PAK6, MFSD2A, GKAP1, CLGN, SMARCA4, OLA1, COL6A3, CKB, CUL1,
APMAP, CIAPIN1, HSP90AB1, PA2G4, POLR2B, ITFG1, WASHC1, SUMO2, RNF40, SGK1, MIR1244-1, VAT1, CYB561, STXBP1, RER1, MUL1, ZNF574, RPL14, RPL15, TOMM34, RPL17, RPL10, RPL11, RPL13, RPL18,
RPL19, TOP3A, DTX2, OXR1, NSF, UBXN4, ADGRG1, SYVN1, PPP2R1A, LEF1, PGD, IVNS1ABP, SF3A1, SF3A3, RANBP3, CAPRIN1, A2M, OAT, C1QL3, TRMT1, MARS1, MYOG, CNOT1, CNOT7, GNPDA1,
STK25, TUBB2A, TUBB2B, PIWIL2, PIWIL1, SPDYA, NELFCD, ATP5PB, PSME3, NUP58, DHCR7, GSN, PABPC1, SERBP1, CABYR, RSL24D1, PPM1G, C3, CS, RMND5B, PPP1CC, SRP9, ZYX, NUCB1, PPP2CA,
ARPC5, ITPR3, DDX17, COPA, COPE, GPR137, ATF7IP, PNPLA6, WBP11, FYTTD1, TNPO1, ACE2, NCAPD2, ARL8B, GYG1, ANKRD13A, CNTN1, TXNRD1, MCM3, COASY, FBXO21, IQGAP2, CST3, ATP6V1G1, CYCS,
DDX3X, DDX3Y, RPS27A, NDUFV1, LAMA1, LAMA2, LAMA3, LAMA5, GPBP1L1, LY6E, SPATA20, TSPAN3, TSPAN6, AP1G1, DOK7, PDCD6IP, ACTL6A, HSPA2, HSPA5, HSPA9, HSPA8, SRPK1, RPN1, ZNF600, RPS4X,
PAPOLA, CYP51A1, SLC25A6, MED26, RPS7, RPS6, RPS5, RPS3, RPS2, RPS9, RPS8, RPSA, RPL28, RPL21, RPL22, TRIM37, TPP2, GTF2I, MTFP1, SLC2A5, SLC2A3, SLC2A1, SF3B2, CNIH1, ADD3,
ADD1, IK, GOT2, SUMO3, SPCS1, PEA15, BZW1, GMCL1, TPT1, APLP2, GK2, CD300LF, PRRC2C, TKFC, DPY19L2, FKBP8, MAN2C1, SNU13, GPX4, ROPN1B, ROPN1L, YIPF2, EIF4E, EIF4B, SND1,
RPL10A, USP2, USP7, BGN, PRPSAP1, APH1B, ALDOA, FAAH, KRABD1, SELENOT, ATRN, ITGA5, ITGA6, IGF2R, CRTAP, CFI, CFD, SIDT2, ABCE1, PRKAR2A, MAGT1, PHACTR4, TIMM44, ERGIC1, DLGAP4,
DLGAP5, MYDGF, CHMP3, CHMP5, JPT1, ENTPD6, LRRC27, LRRC20, CFAP210, SEC61A2, ALPL, GOLGA8F, GOLGA8A, PTPMT1, SGSM3, KDM1A, BTG1, GGA3, PSMB7, PSMB4, PSMB2, LMBR1L, VPS13A, TMEM163, SYCE1,
PHAX, ZPBP, ST7, PPP3CB, PPP3CC, GPATCH2, TIAL1, NBL1, TTC29, IFT56, ENO4, FBXO15, BCLAF1, FKBP1A, RPL18A, EPB41L3, EPB41L2, EPB41L5, ACSS1, PACRG, NGLY1, LMX1A, GBX2, HAGH, PLTP,
CDC37, CCNA1, VPS28, PPP1R13B, LAMB3, LAMB2, ATP7A, LAMB4, ADSS2, GAS2L1, JPT2, CDC42EP3, ABI2, XRCC5, ACACB, CYFIP1, CYFIP2, GLT8D1, SERPINB6, EXD2, ELP3, SPATA16, SPATA18, CITED1, HLA-A,
BEX3, ACTN4, ABLIM1, RAB6A, SPART, SERF2, TMEM254, SLC35F5, SYNCRIP, ALG8, INSL3, KLHL12, KLHL17, NOTCH2, SNRPD2, GPHRB, LGMN, ADIPOR2, MARK3, TPD52L2, TPD52L3, WDR11, USP9X, CATSPERE, PLOD3,
APEH, KCTD10, SLC25A37, SLC25A39, PCID2, STOM, SSRP1, ALDH3A2, ANAPC5, PSMD11, PSMD10, PSMD13, RTF2, EXOSC10, MOB4, LOXHD1, CEP43, CHPF, PABIR3, DHX40, PFN2, PPA1, SSX2IP, CYTH2, PAM,
DCN, ARCN1, HSPA4L, LYPD4, LYPD1, CALCOCO1, CALCOCO2, RGS5, MRPS6, PSG1, MARCHF10, PLCD1, H1-4, SOS1, CAB39, GTF2H1, COX7A2L, SMARCC2, LHX2, SLC38A7, SLC38A9, STIP1, POM121L4P, CDIPT, FBN1,
IDI1, UBXN11, DAW1, FANCL, TYMS, WWP1, CTSD, PDPN, PDPR, TMEM94, UBA2, PWP2, PENK, JARID2, ANO10, IP6K2, IP6K1, ACOT13, GOLGA8DP, NR5A1, SYNGR2, USP14, USP15, INPP1, UBAC2,
RHBDD2, CHCHD2, ZNF512, TSPYL6, NDE1, NUDC, GSTA1, DYNLT1, DMRT3, CNBP, ETFRF1, SPMIP4, MORN4, DOCK7, TSLIG3A, SMIM14, RUSC1, PPIF, PPIB, KBTBD4, RBM23, TSR1, TF, TG, SRSF10,
GFM1, GFM2, SLC4A2, SLC4A8, DCTN5, RPS4Y1, ITGB5, EXT2, HNRNPR, C1QBP, HNRNPL, RAD54L, MKNK2, MKNK1, OSBP2, TBCCD1, MAP4, CAMLG, TOM1L2, ANKMY1, HK2, HK1, AARS1, PEF1, PPHLN1,
C2orf42, CDCA5, CDCA8, RELA, HDGF, CRISPLD2, UBE2R2, COPS8, COPS3, FAM168B, CXADR, ENO2, DYNLL1, GPS1, TTC17, TTC16, EGR1, DNASE1L1, DALRD3, SNORD1C, CNTD1, GTF2A1L, SFRP4, TP53I11, CRACD,
EIF1B, WBP1, PCM1, RNF126, RNF123, RTRAF, GPN3, DNPEP, PDZRN3, DDX25, DIS3, BAP1, FBH1, UBE2J2, BPNT2, CHKA, DST, CENPBD1P, ZNF83, CAPZA1, NFATC4, SRRT, ALKBH7, PVR, SNW1,
CDK20, NRIP3, OCIAD1, SH3GLB1, CHERP, TEX19, TEKT3, FOS, SEC14L1, UPF1, EFHD1, AEBP1, RANGAP1, NIT1, TYSND1, NUP153, CARS2, MAPK1, VWA3B, SERPINA3, RUBCN, RAB5A, RAB5C, RAB5B, CSRNP2,
COX6C, NUPR1, TMEM130, SLC35H1, TCP10L, PHF1, RPS26, RPS27, RPS28, RPS29, DRD4, SNAPC3, ODF1, KIF3B, KIAA2013, CCDC25, UBE2G2, CEBPZ, APBB3, NREP, ATP6V1E1, ATP6V1E2, PRMT2, PEBP1, SLC29A1,
CBX5, SHOC2, ERCC3, ERCC5, THOP1, SSR3, FASTK, BECN1, SLC12A4, DPM1, ITSN1, AFAP1L2, SLAIN2, TMEM50A, ARPP19, TMED9, FASN, HNRNPM, HNRNPD, TADA3, SRP54, SPATA8, SPATA3, SPATA2, SPATA7,
CTBP1, CTBP2, MTIF3, NAXD, EEA1, CHID1, ARL2BP, DCAF8, POLR3E, POLR3H, DNMT1, TNP1, SLC6A16, HMGCS1, HMGCS2, ELAPOR1, KRAS, ITM2C, OLFML3, FSCB, BRWD1, HOOK1, TBC1D10A, ZSCAN18, WDR45,
WDR46, WFDC2, TMEM67, MCAM, ZNF544, ZNF540, FAM163A, RARS1, HDGFL1, NOP14, AMOTL2, VPS52, DNAJC10, DNAJC11, KIAA0319L, ECH1, HARS1, NOP53, HBP1, DHX16, DHX15, NOX5, UBE3C, GET4, TBC1D13,
TBC1D15, CLTCL1, HSPA13, FAM222B, KIF9, CCDC74B, LAPTM4A, ESYT2, SLC9B1, DNAI7, NUTM1, FHIP1B, AQP5, POM121, FHL1, GATAD2A, ARL4A, TP53BP1, DARS1, GLRX3, PIH1D1, S100A11, KLHL7, KLHL9, TCTN3,
TCTN1, FATE1, SYNE2, UBQLN3, UBQLN1, ULK4, UBQLNL, UBL3, SV2A, HSD17B12, ZNRF4, EFCAB5, EFCAB6, MT2A, DHDDS, COPS7B, COPS7A, SPIRE1, CEP350, YEATS2, CNPPD1, HDAC1, HDAC2, TRAPPC12, MAP3K11,
ATP2C1, CERS3, ATIC, POLE3, SLFNL1, COL18A1, DKKL1, STT3B, DHX8, GTSE1, B2M, PSAP, NOP2, SMAD1, TCEA2, DPT, RFX8, ADNP, IGFBP2, IGFBP4, CLIC1, NSUN4, BRD3, AKIRIN2, AKIRIN1,
ASAP1, ASAP2, CSNK1G2, SRRM1, DYNC1LI2, PKD1, SPG7, NUP160, MAU2, CUX1, UBFD1, ACRV1, CAVIN3, FNDC4, KASH5, FLVCR2, MARCKS, TMEM109, STAT6, HLTF, KRT7, MOGS, CRABP2, RPA2, CHMP2B,
PHC1, H2AX, MACROH2A1, H2AJ, NCAPG2, DPEP3, BAIAP2, ALDH18A1, UBE2D2, RNF19A, CCDC7, NDFIP2, HP, LETMD1, TRMT2A, AURKA, SARNP, PITPNA, LMNB2, LMNB1, JMJD4, JMJD8, ZNHIT3, ZNHIT2, TTYH1,
TTYH2, TBPL1, ACE, ATP5PO, MPZL1, SLC40A1, KRT19, MIA3, TMEM259, TM9SF3, MEPCE, ARIH1, NDUFA13, CLK2, SPATA33, MTOR, ELN, HIP1, RORA, ZNF473, KPNA5
